# maple syrup urine disease type IB

Organism: Danio rerio
Source: Alliance of Genome Resources disease annotations
Evidence codes: IEA electronic annotation

A maple syrup urine disease that is characterized by mental and physical retardation, feeding problems, and a maple syrup odor to the urine and that has material basis in homozygous or compound heterozygous mutation in the BCKDHB gene, which encodes a subunit of the branched-chain alpha-keto acid dehydrogenase complex (BCKDC), on chromosome 6q14.

Associated genes (1):
- bckdhb (branched chain keto acid dehydrogenase E1 subunit beta): implicated via orthology, IEA based on BCKDHB (Hsa), Bckdhb (Mmu)

Identifier: DOID:0061206
Synonyms: BCKDHB-related condition; BCKDHB-RELATED DISORDERS; MAPLE SYRUP URINE DISEASE, CLASSIC, TYPE IB; maple syrup urine disease, type 1B; MSUD1B
Parent terms: is a autosomal recessive disease; is a maple syrup urine disease
